# thiamine diphosphate metabolic process

Organism: Xenopus tropicalis
Source: Gene Ontology annotations
Aspect: biological process
Evidence codes: IBA biological aspect of ancestor

The chemical reactions and pathways involving thiamine diphosphate, a derivative of thiamine (vitamin B1) which acts as a coenzyme in a range of processes including the Krebs cycle.

Genes annotated directly (1):
- thtpa (thiamine triphosphatase): involved in, IBA

Further genes annotated to more specific terms (1):
- tpk1 (thiamin pyrophosphokinase 1)

Identifier: GO:0042357
Synonyms: thiamin diphosphate metabolic process; thiamin diphosphate metabolism; thiamin pyrophosphate metabolic process; thiamin pyrophosphate metabolism; thiamine diphosphate metabolism; thiamine pyrophosphate metabolic process
Parent terms: is a organophosphate metabolic process; is a thiamine-containing compound metabolic process
Child terms with annotated genes: thiamine diphosphate biosynthetic process (1)
